GO term: protein refolding
Species: Homo sapiens
Database: Gene Ontology annotations
Description: The process carried out by a cell that restores the biological activity of an unfolded or misfolded protein, using helper proteins such as chaperones.
Identifier: GO:0042026
Parent terms: is a protein folding
Aspect: biological process
Evidence codes: IBA biological aspect of ancestor; IDA direct assay; IEA electronic annotation; IMP mutant phenotype; ISS sequence or structural similarity; TAS traceable author statement

Genes annotated directly (15):
- DNAJA2 (DnaJ heat shock protein family (Hsp40) member A2): involved in, IDA PMID:21231916; IBA
- DNAJA4 (DnaJ heat shock protein family (Hsp40) member A4): involved in, IDA PMID:21231916; IBA
- DNAJB2 (DnaJ heat shock protein family (Hsp40) member B2): involved in, IDA PMID:21231916; IBA
- FKBP1A (FKBP prolyl isomerase 1A): involved in, TAS (part of protein maturation) PMID:11322937
- FKBP1B (FKBP prolyl isomerase 1B): involved in, TAS (part of protein maturation) PMID:11322937
- HSP90AA1 (heat shock protein 90 alpha family class A member 1): involved in, TAS PMID:9660753
- HSPA1A (heat shock protein family A (Hsp70) member 1A): involved in, IDA PMID:15603737; IDA (has input TP53) PMID:21231916; IMP PMID:27708256; IBA; 1 more
- HSPA1B (heat shock protein family A (Hsp70) member 1B): involved in, IDA PMID:15603737; IDA (has input TP53) PMID:21231916; IMP PMID:27708256; IBA; 1 more
- HSPA1L (heat shock protein family A (Hsp70) member 1 like): involved in, IDA PMID:21231916; IBA; IEA
- HSPA2 (heat shock protein family A (Hsp70) member 2): involved in, IDA PMID:21231916; IBA; IEA
- HSPA6 (heat shock protein family A (Hsp70) member 6): involved in, IDA (has input TP53) PMID:21231916; IBA; IEA
- HSPA8 (heat shock protein family A (Hsp70) member 8): involved in, IDA PMID:21231916; IDA PMID:25719862; IBA; IEA
- HSPD1 (heat shock protein family D (Hsp60) member 1): involved in, IDA PMID:11050098; IEA
- SDF2 (stromal cell derived factor 2): involved in, IMP PMID:28597544; IEA
- SDF2L1 (stromal cell derived factor 2 like 1): involved in, IMP PMID:28597544; IEA

Genes annotated directly: involved in, IBA (10):
- HSPA13 (heat shock protein family A (Hsp70) member 13)
- CRYAA (crystallin alpha A)
- HSPB1 (heat shock protein family B (small) member 1)
- HSPA7 (heat shock protein family A (Hsp70) member 7 (pseudogene))
- CRYAB (crystallin alpha B)
- HSPA5 (heat shock protein family A (Hsp70) member 5)
- HSPA9 (heat shock protein family A (Hsp70) member 9)
- HSPA14 (heat shock protein family A (Hsp70) member 14)
- HSPB6 (heat shock protein family B (small) member 6)
- HSPB2 (heat shock protein family B (small) member 2)

Shown not to apply (1):
- CRYAA : involved in, ISS
